# U2AF1

Organism: Homo sapiens
Source: Harmonizome dataset Pathway Commons Protein-Protein Interactions
Set type: interacting protein
Association: protein-protein associations from low-throughput or high-throughput protein-protein interaction data
Measurement: association by data aggregation

U2 small nuclear RNA auxiliary factor 1. This gene belongs to the splicing factor SR family of genes. U2 auxiliary factor, comprising a large and a small subunit, is a non-snRNP protein required for the binding of U2 snRNP to the pre-mRNA branch site. This gene encodes the small subunit which plays a critical role in both constitutive and enhancer-dependent RNA splicing by directly mediating interactions between the large subunit and proteins bound to the enhancers. Alternatively spliced transcript variants encoding different isoforms have been identified. [provided by RefSeq, Jul 2008] (NCBI Entrez Gene Database, 7307)

Genes (1732):
POM121, RPL4, ZNF787, RPS17, RFC1, KRT3, ASF1A, FUBP1, SF3B5, BCL2L2-PABPN1, MRPS23, HNRNPC, SPTAN1, CNN3, NDC80, LUC7L2, ARGLU1, NKRF, USP48, HTATSF1, RPA2, IPO4, NSUN5, VAPA, PUS7,
NBN, PES1, MARK3, SNRPA, KANK2, FUBP3, TUBB6, LSM12, ASPH, APEX1, CDC20, MRPS7, HSP90AA2P, WDFY3, TOE1, EIF4G1, UBAP2L, SAP18, PUM1, CCAR1, UBA52, MRTO4, TAF9, MED12L, NUP37,
GTF3C1, MAD1L1, BID, POP4, RANBP2, POLDIP3, GART, RPL35, HSPA12A, RPL35A, TFPI, CDC16, TUBB3, ARG1, CDK9, RPL13A, DHX36, CHERP, KCNAB2, SEC24C, TFRC, HNRNPH2, HNRNPLL, PRCC, TUBG1,
XPO1, BPIFC, DHX57, FAM120A, NAPG, CCDC124, G3BP1, DAZAP1, FAF1, XAB2, FLNA, ECPAS, GRSF1, HNRNPR, RNF2, EWSR1, TUBGCP3, HLTF, RBM39, TRA2A, LSM1, NOP9, EEF1A2, LUC7L3, NCAPD2,
RBM4, EIF2D, FLG2, SLC25A6, MARCKSL1, CCNT1, EEF2, PDIA3, PSMA2, UBN1, ESF1, PABPC4, RPL36A, MAP1B, PELP1, POLR2H, IGF2BP3, ME2, EXOSC3, TSR2, BMP2K, H1-5, PSMC5, INTS6, H4C6,
NARS1, VPS35, PIP4K2A, PURA, SMARCAL1, SERPINB3, HNRNPD, ATP5F1B, PRPF38B, TOX4, PSMG2, ITGB1, CDC27, AGL, INTS13, THAP1, ZBTB7C, RPS13, GAR1, H1-2, SND1, SRSF4, CSNK2A1, MRPL48, RPS26,
G6PD, PPA1, H2AC1, SART1, KRT82, TXN, PACS1, DDX56, CAPG, SMURF1, TMOD3, PARP1, MAGED2, HSPA4, PRRC2A, PI4KA, KEAP1, ARHGEF1, EIF2S2, CFL1, RPN1, RBM8A, NOLC1, NUP42, CHD4,
NOP10, MSH3, PRPF6, HSDL2, GUF1, NACA, TTLL12, PBXIP1, STOM, SUGT1, MED4, ANXA11, S100A9, RPS23, SUPT5H, EXOC1, FNIP1, RPS15, BAZ1A, DDX46, RPL27A, MRPS9, PRKAG1, TRMT6, LDHA,
DDX21, ESYT1, SQSTM1, DHX15, HP1BP3, ALDOA, GNAS, NRG1, XPO5, EIF3I, EIF2B4, NFIC, TUBA1B, PRKDC, SNX2, TRAP1, CHLSN, ACLY, TUFM, EPRS1, BRD4, NSUN2, EXOSC2, RPL17, HSP90B1,
LRRC15, PRMT1, TJP2, ATR, DDX6, MRPL13, FLNB, MOGS, DOK7, TEFM, KARS1, PFN2, CLTCL1, NAA38, DLD, CTTN, PPP2R1A, AHNAK, PTCD3, SNRPE, STAG2, DTYMK, RPS25, IPO5, MPO,
GSTK1, GEMIN6, GEMIN4, RNASEH1, PAFAH1B2, MLH1, RBM28, NIPSNAP2, SPEN, MEPCE, ALDH3A2, ARFGEF2, RBM17, AMPD1, SNRPF, SFI1, KRT9, SNAP23, FLCN, EEF1E1, TK1, TUBB2A, TPM3, DPF2, MED12,
KANSL1, UBE2S, PATZ1, OXSR1, TBC1D2B, ALMS1, PSMD1, MAX, ATP5F1C, RPLP2, INTS12, POLR3D, RPS29, SRSF2, NR2C2, NECAP2, PGD, PSMC2, NUP205, CSTA, CPSF3, BABAM1, CDC73, NIPBL, ELAVL1,
PIK3R4, TFAM, LSM14B, MRPS31, ELF2, NKAP, ATP1A2, CPSF7, TBL2, KIF2C, H2AZ2, TUBA1C, SEH1L, MYL12B, HBS1L, STAU1, SLC25A1, VASP, MRPS35, TARS1, KNL1, ERAL1, BCKDHA, FUS, KRT33B,
PDIA6, MYL6, PNKP, SHC1, SMARCA5, BRD8, G3BP2, VPS33B, HPSE, MPHOSPH10, AARS1, ATP6V1B2, SF3B2, PHB2, CNOT12, NCBP1, PRPF19, SRSF5, DNAAF4, TPR, RCC2, CNOT3, DDB1, YWHAE, SMARCA4,
JMJD6, H1-3, PFKP, PNPLA6, LRWD1, CARM1, TPX2, ZRSR2, COPS6, PLOD1, TSLIG2, NUDT16L1, TMEM109, UBL4A, NOA1, SCRIB, RPL31, STRBP, SMAP2, HMGB3, PWP1, BRD7, RPS19, KDM1A, RPL30,
CLASRP, KRT6C, CDC5L, RPL3, DDX39B, CHTOP, RAB11FIP5, LUC7L, PRPF3, POLR2B, EHHADH, LRRC40, ANLN, PDHB, MIF, NUP133, PARP4, GMPS, EPB41L5, SSBP1, NMT1, SNRNP27, MATR3, COXFA4, DDX42,
SEC24B, SRSF9, UNC45A, HMGA1, IL7R, RALY, MRM1, NELFB, LSM6, KRT13, DDX1, MRPS6, NUP98, PSMC6, DHX8, POFUT2, PABPC1, NDUFS3, RPL38, RPL36, LIN28B, PRPF31, IRGQ, PATL1, TGM1,
PDXK, YES1, TUBB1, COMT, RPL23A, SPATS2L, IPO7, RPL34, FN1, MRE11, NME1, AFDN, EIF4H, SHROOM3, SRP19, HSPA7, SFPQ, CKAP4, SERPINH1, RRP12, HSPE1, SRSF1, HNRNPL, ANXA1, SNW1,
ZCCHC8, SUMO1, NUP58, HSPA1L, NAP1L1, ILK, HNRNPUL2, NOC3L, MCM3, EHMT1, MFAP1, HSPA6, FXR1, TDRD5, KIF21A, ENAH, MTHFD1L, RBM14, RBM42, ACTB, ASF1B, GLRX3, RAE1, XRCC6, GTF3C5,
RPL32, A1CF, GSDME, CTNND1, NONO, CDK1, CSTF3, DDX3X, ZC3HC1, ANXA2, GTPBP1, ARL2, GUCY2F, LSG1, TNRC6B, SMARCB1, MRPL11, METTL1, TOP1, TMEM214, DOCK8, ACAT1, AIMP1, PKM, XPO6,
POLD1, RARS2, PAICS, ATP5PO, COPA, NDN, EIF3K, RPS8, EIF4G2, ROCK2, C1orf35, ALYREF, CCT6A, CSTB, NME2, TRIM45, EEF1G, RARS1, H3C2, CHEK1, HARS2, TRIM29, GRWD1, LSM7, CPSF4,
DDX19B, APOBEC3C, COBLL1, RNPS1, H2BC11, TRIM21, RFX5, PSMA6, SEC31B, FLOT2, SCAF4, GABARAP, RPS6KA4, PRMT5, PAIP2, ATRX, PEG10, SERBP1, PDF, NOP56, FMR1, INTS3, ANKRD30B, VARS2, SCAF8,
VPS33A, DHRS2, EFTUD2, TIAL1, PSMA5, FARP1, MRPS18C, IMPDH2, COPE, PRRC2C, RCOR1, CCT4, DDX18, NDUFA5, SNRPC, HNRNPF, KRT31, GTF2B, PPP1CA, PWP2, GCN1, AUH, IPO9, DROSHA, DIS3L2,
RRP1B, NELFA, TBL1XR1, HNRNPA1, RRP7A, POLR2E, ITGA4, SNRNP70, PARVA, LARP4B, ORC2, ARF5, RPL18, RPP38, HNRNPCL1, EIF2AK2, DIDO1, RPLP1, SMCHD1, KCNH2, GARS1, HSD17B10, PSMB3, ERI1, DAB2,
NXF1, CAPZA1, SNRNP200, BUB1, RBBP6, RAD21, SRSF6, EIF2S1, PLOD3, AFG2B, USP15, GSTO1, TUBA3E, NUP35, BAG6, CHD1L, HMGB1, S100A10, MTDH, FERMT1, AP2B1, BCL7C, COA6, LONP1, EIF2S3,
VRK1, USO1, TAF12, ZC3HAV1, SLC1A3, STAB1, EMD, EIF4A2, LAS1L, THRAP3, THOC1, ORC3, MAGOH, BRD2, ERH, CCT8, RANGAP1, RRP1, GMPPA, TTBK2, GPI, ATG3, C8orf33, VPS26A, SRP72,
EIF3A, MCM4, EIF3B, SDHA, AQR, RCN2, EXOSC5, DDX23, GABARAPL2, DBR1, YWHAZ, PRKCI, EEF1A1, PRDX2, DECR1, EEF1B2, HELLS, KRT10, NAPA, SCYL2, KHSRP, IDI1, RPP30, AKAP8, SRPK1,
GTF2E1, DPY30, SUZ12, MPP2, RIF1, PPP1CC, RAD50, MAP2K2, AP1B1, RAD18, COPB2, EHD4, ATIC, LIN7A, GRB7, POLB, MYBBP1A, AAAS, ITGAV, SRSF3, KRT18, SAFB, RPL26L1, BZW1, USP39,
CPT1A, CDKN2AIP, PDCD10, PSMC1, UBA5, RSL1D1, MSN, RPS20, BYSL, NIBAN2, PICALM, CLNS1A, HSPD1, DDX19A, SNRNP40, WDR62, HNRNPA3, INTS15, PCNT, MACF1, NRF1, MYC, BAG2, WDR33, ACTR2,
KRT16, LYAR, FTO, RBBP5, DAP3, KRT14, NOP58, YY1, KRT24, PRKAA1, RRP15, KRT85, TRRAP, CPNE1, DYNC1LI1, TANC2, SLK, H2BC12L, DDX3Y, U2AF2, POLR2C, PARP2, LGALS1, HNRNPUL1, ZNF638,
RBM3, ARID1A, EXOSC1, CDK12, POLR3B, HKDC1, MICU1, NFKB1, SMARCA2, LARP1, EIF4E, RFX1, EIF3F, PTBP2, CORO1C, PAK4, H2AC4, PSMD11, NPLOC4, MAP4, DSG4, FYTTD1, DDX39A, SF3A2, PDLIM5,
TNPO1, USP10, MPP1, ACOT9, RPS21, RNF130, KIF11, H3-3A, RPS6KB2, RBBP7, PUS1, DNAH1, MAPRE1, TMEM160, HSPG2, RPS14, INTS8, PRKCB, CSNK1A1, SRSF11, HLA-B, RBMX, PEBP1, CTSA, ATP5F1A,
RPL11, DIMT1, HDLBP, PHGDH, PLK1, RPL23, ADD1, NARS2, DDX41, TRMT1L, ACTBL2, RPL26, DDX5, POLR1A, ZC2HC1A, SSUH2, MTHFD1, POLR1G, SRPK3, MELK, CBX3, NIPSNAP1, DDX50, GPC4, RPL7L1,
BUD23, RPL7A, RAB5C, GM2A, RNF17, QKI, DSG1, SRP9, RPSA, HNRNPM, LYZ, YLPM1, ARCN1, SMC4, PRDX6, ACTN4, RING1, LSM2, LGMN, SRRM1, H2BC21, VIM, CWC15, CCNB1, RPS6,
ST13, CTPS1, MAP2K3, TSN, IGF2BP2, RRS1, HNRNPH1, ATG7, RBBP4, IGF2R, SPTBN1, DDX55, TIMM50, ABCF1, XRN2, RAB10, BUB1B, UBE2M, RNMT, TUT4, PPP3CB, NEDD4, SMARCC1, ILF3, HNRNPA0,
POLR3F, MRPL40, PFN1, AURKB, YEATS4, KRR1, MRPS14, ZNF510, SNU13, KPNA1, NOM1, SNRPD2, ZC3HAV1L, KCNAB1, PA2G4, TSLIG3B, RPL6, SF3A1, AAK1, NUP155, GPC6, HDGF, CAMSAP3, PRPF40A, SDAD1,
AIMP2, LSM4, PTBP3, ETF1, HMGB2, EXOSC6, ANAPC2, EXOSC10, AIFM1, UPF2, H2BC12, ATM, KRT76, EXOC7, POLG, DDX24, AHSA1, FASTKD2, SUPV3L1, AP2A2, NUCLEOLIN, PHB1, SNUPN, DDB2, SENP3,
ACTA2, POLR3C, SRSF10, ERCC1, TLN1, ANK2, GFAP, PRKCZ, LLGL1, IFI16, HEXIM1, CNBP, STK24, CANX, MYH9, EEFSEC, SCAF11, HNRNPA2B1, GTPBP4, JUP, ZCCHC10, CHD7, RBM19, EIF3E, BCAS2,
ZNF326, NUDT21, RPL27, SLC3A2, RTCA, MPG, PCBP2, GTF3C2, PDLIM7, TSLIG3A, EXOSC9, RPL22, PPP2R1B, CSDE1, TFG, LIN7C, NBR1, CPNE3, TUBGCP2, NDUFA2, CAD, CELF2, IMP3, CDC23, LRRC1,
PDAP1, CCT7, POLR3E, RNF32-DT, CHTF18, DUT, HSPB1, ADD3, SRP54, VEGFA, NUP153, GEMIN5, UMPS, SUV39H1, ANXA7, PRPS2, EIF5B, KRT35, ZW10, RPTN, KTI12, NUP160, MRPS34, KIF4A, STX4,
RFC5, PCF11, ARPC3, MARS1, HNRNPH3, TIA1, NUDT1, ABCF3, POLD2, GNAI3, TTC9C, PKN2, RTRAF, RBM7, PCMT1, SIPA1, FANCI, RPL37A, TTK, CSK, TCP1, SEC24A, C1QBP, RPS9, LIG3,
RPL14, RPS3, ATG4B, RANBP6, CLINT1, MCCC2, SRP14, MED1, NAT10, EPN1, AURKA, PSAP, PSMG1, LCP1, POLRMT, ASCC2, FGFBP1, ZRANB2, MARK2, CHD8, RFC2, TRIP12, SEPTIN7, PGAM5, EBNA1BP2,
TJP1, PDCD6, SEC23B, RPL21, VPS28, RCBTB1, CUL3, PABPN1, SAR1A, FAU, CACYBP, PPM1D, IARS1, HSPA4L, EIF6, TARDBP, QARS, NUP93, HADHA, FOXK2, RPS11, H1-4, BUB3, LDHB, CAND1,
PLEC, DCTN2, TWF1, PPFIA1, CKAP5, CAP1, RAB35, CRYBG1, GDI2, CSTF2, SGPL1, EXOC5, CTNNA1, SRSF7, SMC2, WDR36, FANCD2, XRCC5, SEC22B, HAT1, HAUS7, RBM10, CDSN, PCBP1, KRT78,
NF1, SLIRP, MTREX, HPRT1, UBE2Q1, LRRC59, RPS12, NAA15, ESYT2, MRPS12, GSPT1, CCDC59, GTF3C3, PKP3, PTBP1, EDC4, FDFT1, KPNA2, KIFBP, PSMB1, EZH2, NUSAP1, EIF4A3, NSMAF, SNRPB2,
PUF60, RPS2, WDR5, ENO1, GPS2, SNX12, TGM3, TUBB4B, MCM6, PBRM1, MAP4K4, NOP16, SHOC2, CORO1B, ATP6V1G2, PRDX3, CCT2, NUDC, HNRNPU, SEC23A, LRPPRC, MTA2, SF1, CCT5, RBM34,
PSMD13, TUBB, MRPS18B, TGM2, CPSF6, POLE, PRPH, DNM1L, GTF2I, SSR1, HSPA5, THOC2, BARD1, STAG1, SNRPB, INTS14, NHP2, UCHL5, SSB, LMO7, TAOK1, HSP90AA1, WDR6, PRDX1, MSH6,
NAP1L4, NCOR1, PPP2CA, FHOD1, GNL3, ADNP, NIP7, CWF19L1, EPS15, ILF2, MAP2K7, RFC4, IGF2BP1, ACOT13, RUVBL2, UPF1, SMC3, MTPN, CHD3, BMS1, PSMD12, GLUD1, RNH1, TEX10, TSR1,
PAXIP1, COL17A1, KMT2D, SMU1, GPKOW, YBX1, RXRB, DHX16, TLN2, DDX47, ATAD3A, PPIG, VCL, TAF1, BZW2, RPL12, SDHB, TUBA4A, ARF4, KRT6B, RPL7, NUP62, MYH10, PSMB5, NEK9,
RPL13, TBC1D15, AHCY, DNAJA1, MRPS27, ARHGEF2, POLG2, SRSF8, CAVIN1, PCBD1, RPS24, SOX15, ANP32B, CNN2, LAD1, RPL15, NCAPG, CKB, MDN1, PRPF8, PSIP1, SMC1A, SET, PRH2, BLM,
AP3B1, CBR3, CARD10, DNAJB1, H2BC13, PRPF38A, AP2M1, GNA14, NPM1, NCAPH, EIF3G, CUL1, NUP43, SRPRA, SUPT16H, NUF2, KIF2A, EIF3H, KHDRBS1, RSU1, PNO1, SLC25A5, NDUFA9, RPL8, ACTL6A,
RBM22, RACGAP1, ERCC6L, WDR18, KRT80, RPL10L, CIRBP, CSNK2B, AP2A1, RPS10, PRDX4, CAPRIN1, NUP88, SUB1, MAGEE2, SHMT2, ZYX, RPS28, SETX, FIP1L1, MAP7, LMNA, MORF4L1, TMC1, MAP1S,
LDLRAP1, PELO, TRUB1, UBC, BCLAF1, MBD3, EIF3L, RBM25, NACC1, YBX3, METTL13, RCC1, DOCK1, DYNC1H1, PNN, BROX, STRAP, ITGA5, FBL, SNRPG, RFC3, HNRNPK, SRPK2, PFKL, RBM15,
DIAPH3, POLR1C, ARF6, FRA10AC1, CNOT10, CPSF1, EPB41, VPS36, TRIM28, HIC2, SMARCC2, HNRNPDL, MDH2, POLR2A, NOP2, KPNB1, EIF3D, CNP, SMURF2, SMARCD1, EPB41L1, SRI, RPL5, EIF5A, NCSTN,
PAK1, RPA1, RAC1, ENO2, RASAL3, NUDT16, CDC42, DCTN1, CELF1, TSG101, EPB41L3, DEPDC7, NFATC2IP, SYNCRIP, BUD31, OLA1, SF3B1, KBTBD6, CPSF2, ARAP1, PPP2R2B, GULP1, DGCR8, PPIA, FERMT3,
EIF3M, SRP68, WIZ, TKT, HDAC2, CLTC, COPG2, DNM2, ELP1, CLP1, MOV10, HDAC1, DIAPH1, DARS1, FARSB, CBS, PSTPIP2, RPS18, RBM27, TNFAIP2, NOP53, HARS1, PYGL, DLST, API5,
LARS1, TFB2M, RPL37, FTSJ3, NUP85, FASN, DHX38, RPS27, ATP5F1D, COPS5, YWHAG, FLOT1, KIDINS220, CDK3, TRIM25, PPID, UBE2N, APBB1IP, CALR, RPL29, PSMD3, ABT1, MTA3, ANAPC7, EMG1,
EIF4B, C18orf32, SSR4, SNRPD1, KRT1, RAP1B, ALDH1B1, CLIC2, SMARCE1, COLGALT1, GTF2E2, SMN2, RBM26, HSD17B4, DOCK2, NR2F2, MORF4L2, NOC4L, ARPC4, POLR2D, AKR1C1, DNAJC9, RPS7, KYAT3, SYNE1,
EPB41L2, ZFP91, KRT5, TP53, SUMO3, ALB, CNOT1, SNAPC4, EHD1, DKC1, LANCL1, COPB1, KRT75, PECR, PARVB, H1-10, CIRSR, ITPK1, EXOC4, RPS4Y1, KRT71, RPL10, DYNC1LI2, DOK1, ANKFY1,
C19orf53, RBM4B, HSPA8, RPL18A, CLASP1, TMPO, INTS10, MSH2, MARCKS, EXOSC4, LARP4, H1-0, ASCC3, PRPF4, GAPDH, UHRF1, LRRC47, STBD1, U2SURP, INTS1, KIFC1, MCM5, HSPH1, ZC3H15, GLA,
RUVBL1, TARS2, RPL28, PHF3, SNRPD3, TRMT61A, BTAF1, YTHDC2, PFKM, HSP90AB1, SEC61B, PRKRA, DDX27, PDCD5, MVP, TAF5L, POP1, SF3B4, RTCB, MRPS28, YTHDF2, ACTR1A, NDUFV2, RPS4Y2, KCTD12,
NELFCD, CCDC86, RP9, DDX17, LLPH, EPS8L2, SF3A3, HACD3, NOB1, MAP2K4, AZGP1, PSMD2, RAVER1, RBM12, DGAT2L7P, CSTF1, EXOC3, POLD3, MRPS2, ACTR3, CLPB, CAMK2G, KRT6A, FSCN1, STIP1,
SRRM2, NSF, HINFP, FOXK1, DOCK5, GNB3, UBE2L3, RAN, ECT2, NCOA7, MYO15B, CLIC5, TRMT2A, CHCHD1, PSMC3, SF3B3, SEPTIN2, AGO2, RAB11B, HUWE1, YTHDF1, SIN3A, GATAD2A, STXBP3, SYMPK,
GSTP1, PSMC4, EXOSC7, TRMT112, SON, YAE1, ARFIP1, DUS3L, DCAF1, HIRA, YTHDC1, RPS5, DDX54, PUM2, MLKL, GALE, AGO1, IQGAP1, LSM3, PGK1, GOLGB1, ACACA, HADHB, SREK1, POLR2I,
POLR3A, ANAPC1, THOC6, RPS4X, USP7, XRCC1, IK, TRA2B, USP24, POGZ, ZC3H4, PSME3, RPLP0, ACIN1, EML4, RPF2, WAPL, PSPC1, CCDC137, RAMAC, HYOU1, PTGES3, HSPA9, DNAJC13, DHX30,
HIP1R, RAP2B, MGME1, RBM45, TPI1, TERF1, RPL10A, NUP188, NUP210, LRBA, MED16, RPS16, DHX9, TAF15, HSPA1B, NUP107, ERLIN2, STAT3, WBP2, PKP1, DIS3, AFG2A, DRG1, RPS15A, RO60,
PDCD11, HNF4A, PLRG1, KRT77, PDCD6IP, SSRP1, P4HB, BAG4, COPS3, HS2ST1, PHF5A, PRP4K, CLTB, LIMS1, NFKB2, AAMP, COPG1, HEXIM2, RPL19, EIF4A1, MYL4, CSE1L, EXOC2, PCNA, WRNIP1,
THUMPD1, DMAP1, RIOK1, VPS51, RAB7A, POP5, SLC25A3, NUP214, NCOR2, BRIX1, UNC80, PPP1R10, WDR77, ARRB1, HNRNPAB, MCM2, RBMXL2, SNRPA1, TUBGCP4, GTF3C4, LSM14A, DSP, KIF27, EIF5, RPL24,
PEG3, STON2, NR2F6, LGALS3BP, RECQL, KRT2, ETV6, FEN1, SRPRB, SEPTIN9, SMARCAD1, NUP54, SRRT, TRIP13, CAPZB, GATAD2B, YWHAQ, LASP1, VSIG8, YWHAH, RAB3GAP2, YWHAB, PSMB2, DNAJC10, RPS3A,
EPPK1, CCT3, LENG9, GTPBP10, ATG16L1, EIF3C, NUP50

Link: http://www.ncbi.nlm.nih.gov/gene/7307
